Organism: Drosophila melanogaster
Source: Alliance of Genome Resources curated wild-type expression

Genes expressed here (1):
- Trpgamma (Transient receptor potential cation channel gamma): (adult stage, in situ reporter) PMID:26028119

Structure: adult thoracic mechanosensory chaeta neuron
Mechanosensory neuron that has a dendrite in a mechanosensory chaeta of the adult thorax (excluding legs, wings and halteres). It projects to a ventral layer within the wing neuropil (Tsubouchi et al., 2017).
Identifier: FBbt:00048283
Synonyms: Tes1N; thoracic external sensillum primary neuron
Parent terms: is a mechanosensory neuron of chaeta; is a adult mechanosensory neuron; is a adult PNS neuron
